PD091579
Homo sapiens, Probes & Drugs

Targets (4):
- DRD1 (dopamine receptor D1): biochemical pActivity 5.89
- DRD2 (dopamine receptor D2): biochemical pActivity 7.59
- HTR1A (5-hydroxytryptamine receptor 1A): biochemical pActivity 9.15
- HTR2A (5-hydroxytryptamine receptor 2A): biochemical pActivity 7.02
